Organism: Homo sapiens
Source: ChEA3 tissue library, osteoblast
Content: genes co-expressed with the factor in samples of this tissue

Co-expressed genes (300):
RP11-175I6.1, RP11-5G18.2, RP11-642E20.2, DNM1P48, IGLV4-60, LL22NC03-75A1.9, PCMTD1P3, RP11-121C1.1, RP11-142L4.2, RP11-4M23.7, RP11-627D16.2, RP4-738P15.4, AC018892.9, EIF1P1, AC009961.5, NDUFB4P9, PSMA3P1, RAMP3, HMGB1P16, RP11-20P5.2, MYCN, SBSPON, CHRNA6, RP11-263K19.8, Z95704.3,
HSPA8P13, WFDC6, ALDH3A1, SEMA5B, ACSBG2, PRSS51, ATP6V0E1P3, AC080125.1, RP1-37N7.6, LGI1, RP1-69E11.3, SLC4A9, EIF2AP4, RP11-107G24.3, MUC20P1, OSBPL9P2, CYP26B1, AC099799.1, LGR5, PVALB, FAM90A10, CTD-2410N18.1, ZNF704, AC005077.5, C3orf22,
RP11-204M4.1, HSPE1P20, GMNC, RGS5, CALHM4, ITIH5, COL4A3, MTCO1P27, AF228730.13, SEPTIN2P1, ASNSP1, PRDM6, ECRG4, FXYD4, PRELID3BP6, RSPO2, RPL32P26, RP11-205M3.1, RP4-581O6.1, WBP2NL, RP5-1174J21.2, CPA1, RP11-368J21.4, MAL2, RP11-777B9.1,
CTC-232P5.4, RP1-212G6.4, NANOS1, AC011742.5, RP11-307O1.1, TRBV29OR9-2, CPAMD8, RP11-281O15.2, RP11-339F13.2, RP11-688D15.1, FRMD4B, RP11-106M3.5, OR13C6P, NPNT, OSGIN2, RPL27P12, CPO, PAX9, DKK2, TMEM97P1, RP11-414C16.1, RP11-1084J3.1, AC063976.1, KCNIP1, LYZL1,
CYP4F60P, AC012314.19, PLCE1, FXYD1, ZNF885P, RDH10, RP3-468K18.5, OR11H4, PALMD, RPS18P6, CH507-42P11.1, PCDHB4, ZMAT1, BANF1P4, RP3-323B6.1, KL, PTPRK, CCT7P1, OCLN, MGAT3, TFAMP1, RP11-122C5.2, FGF7P2, EPPIN-WFDC6, CCDC3,
ALDH3A2, SLC2A12, RP11-544H14.1, TMEM74, COL14A1, GJE1, ABCF2P1, TNP1, SLC47A1, RP3-455H14.1, RP11-56H7.2, PROKR1, PCBP2P3, CACNG4, ABCA3, CCDC172, HCN1, SLC17A2, GPLD1, ABHD17AP5, RP11-218C23.1, RP11-50B3.1, STRCP1, BRD7P5, ASPN,
GAPT, RP11-958J22.2, COX4I1P1, SLC25A15P3, CTD-2619J13.1, SULT1A1, RP11-263I1.1, CDC50B, MYL6P4, RP11-269M20.1, HIGD1AP11, PCARE, OR7E105P, YWHAZP3, CH507-216K13.1, SAMD5, KRTAP5-2, RHOT1P2, AC007325.2, ROBO2, COL4A4, EYA4, TAS2R1, AC007563.4, RP11-73B2.6,
AHCYL2, MLXIPL, RP11-520B13.8, RP11-244N20.7, ATP5PBP4, CTB-96E2.2, PDZD4, RP11-465N4.2, RCAN2, TERF1, RP11-242D8.2, CTC-338M12.13, RPL10AP3, GEMIN2P2, PGAM3P, RP11-120K18.3, TRAJ20, TRAJ57, TRAJ6, TRAV32, PTGER4P2, COL21A1, KLHDC7B, RP11-7G12.2, AC114760.1,
RP11-500M8.6, TRAJ11, PRTN3, RP11-311D14.1, RP11-1109M24.7, ABCC2, RP11-1113L8.2, RP11-209A2.1, LGI4, TPT1P8, RPL5P21, NDUFA3P1, AC092384.1, RP11-472I20.6, EGFL6, CTD-2561J22.1, TOX, RP5-1092L12.2, ADAMTS3, FTH1P25, GPR78, KRT8P50, AC244489.1, TMOD3, AC096664.1,
PDE5A, RBM20, NDUFB1P2, RPL5P25, SULF2, BTBD16, PALM2AKAP2, BUB1B-PAK6, EFCAB14P1, RPL31P35, THEM5, RAET1E, HMGB3P10, VDAC1P3, FOXP2, AC104057.1, KRT8P15, RP11-342F17.2, AC008074.5, RP11-289K10.1, ARL17A, RP11-529F4.1, ANKFN1, NPIPA8, CBX1P1,
TMEM170B, NECTIN3, OR2F2, SLC9A2, SMYD2, PIEZO2, FRMPD2B, RPL29P24, TRAJ17, DNAJA1P3, RP11-548K12.6, RP11-212D19.5, OR4F3, ECM2, IGSF3, PROK1, KNOP1P4, FAM90A2P, RANP3, DRD1, RP11-411B10.8, CALCRL, IFT38, RAMP1, RP11-215D10.1,
MTCO3P11, RP11-467J12.2, SYBU, GNRH2, CPE, RP11-49E18.1, KRT87P, RPL36AP53, NKAIN2, CYP2A7, IGFBP5, IRF5P1, SASH3, ITIH4, ADCY2, NEO1, ZNF204P, TBC1D3P6, RP11-574M7.1, SUGT1P2, KRT16P6, YR211F11.2, C11orf87, CALM1P1, MR1

Transcription factor: ZNF705B (zinc finger protein 705B)
